Helix-turn-helix CENPB type domain family
Homo sapiens, HGNC gene groups

The CENPB family is derived from the tcl/mariner/pogo family of DNA transposases. In the case of CENPB, the catalytic transposase domain — the 'DDE motif', so-called because of the three conserved amino acids that are vital for its exonuclease functionality — has been mutated such as to be theoretically nonfunctional. Other family members likewise lack the catalytic DDE motif. References: PMID:22080934, PMID:8643651, PMID:36960413, PMID:32742312.

Identifier: HGNC group 533
Parent terms: subgroup of DNA transposon derived genes

Members (13):
TIGD7, TIGD6, JRKL, TIGD5, TIGD3, TIGD1, JRK, CENPBD1P, POGZ, CENPB, POGK, TIGD4, TIGD2
